# substance dependence

Organism: Rattus norvegicus
Source: Alliance of Genome Resources disease annotations
Evidence codes: IDA direct assay; IEA electronic annotation

A substance-related disorder that involves the continued use of alcohol or other drugs despite problems related to use of the substance.

Associated genes (7):
- Tgif1 (TGFB-induced factor homeobox 1): implicated via orthology, IEA based on CUP9 (Sce)
- Meis1 (Meis homeobox 1): implicated via orthology, IEA based on CUP9 (Sce)
- Fosb (FosB proto-oncogene, AP-1 transcription factor subunit): marker via orthology, IEA based on FOSB (Hsa)
- Creb1 (cAMP responsive element binding protein 1): implicated, IDA PMID:27713001
- Meis3 (Meis homeobox 3): implicated via orthology, IEA based on CUP9 (Sce)
- Tgif2 (TGFB-induced factor homeobox 2): implicated via orthology, IEA based on CUP9 (Sce)
- Meis2 (Meis homeobox 2): implicated via orthology, IEA based on CUP9 (Sce)

Further genes annotated to more specific terms (276):
Avpr1b, Npy5r, Th, Vwf, Gpsm1, Prl8a7, Cacna2d2, Plcb4, Atp2b1, Nrxn3, Fas, Slc6a1, Nps, Crp, Cyp2b21, Chrna6, Il6, Adh1c, Comt, Htr2c, Nav3, C3, Ttc9, Calm3, Per2,
Cyp2c24, Mc4r, Hmgb1-ps34, Ntsr1, Cyp2b2, Fignl1, Rela, Chrnb3, Alk, Penk, Nrg1, Hmgb1-ps33, Lcp1, Gabbr1, Slc6a2, Trpv1, Adra1a, Crh, Ap2m1, Slc7a11, Trpc5, Prl7a4, Bmper, Manea, Kcnj6,
Ago2, Mapt, Homer1, Cpe, Aldh2, Grk6, Nkain2, Tacr3, Trpc7, Drd3, Mapk1, Cyp2b1, Ces1c, Ngfr, Chrm2, Grm5, Nrm, Ctnnb1, Ncam1, Nts, Gabrd, Cyp2c6, Ago1, Htr1a, Oprk1,
Sigmar1, Dagla, Mapk3, Prl2c1, Cyp2b14, Pomc, Hmgb1-ps8, Chrna7, Lrrc7, Cesl1, Adcyap1, Ahr, Vegfa, Avp, Ddc, Dlg4, Pnoc, Slc6a3, Napepld, Htr3a, Prl7a1l-ps1, Cacna1c, Prl7a3, Trpc3, Tas2r118,
Tnf, Chrna4, Grm8, Dbi-ps3, Prl7c1, Prl2b1, Mgll, Fos, Akt1, Hmgb1, Prl3d4, Abcb1b, Cyp3a2, Cyp2d4, Npy2r, Cyp2b3, Akr1c12l1, Cnr1, Drd4, Cnr2, Tlr2, Ggt1, Angpt1, Crhbp, Insr,
Hcrt, Rad52, Calm2, Slc2a1, Sirt1, Arrb2, Grm2, Nucb2, Acvr2a, Trpc1, Tbx19, Apc2, Akr1c14, Cyp2c66, Gstp1, Slc1a2, Oprm1, Cyp2d5, Sirt2, Grin2b, Grk2, Tlr4, Gad2, Crhr1, App,
Nr3c1, Chrna10, Cacna2d3, Smad3, Hmgb1l2, Npy1r, Ttc12, Cartpt, Akr1c1, Igf1r, Ccser1, Rps6kb1, Drd2, Gal, Rapgef3, Hmgb1l5, Chrna5, Dgcr8, Cyp2e1, Egfr, Fkbp5, Ppbp, Cyp2b15, Faah, Rptor,
Npy, Cck, Prl8a5, Bmal2, Chrna3, Dbi, Gad1, Npsr1, Rgs4, C9, Tlr3, Slc6a4, Galr1, Cyp3a23-3a1, Ces1f, Grin1, Bdnf, Nr3c2, Apbb1, Pde4b, Gria2, Cyp2b12, Pknox2, Pdyn, Ar,
Ces1a, Akr1c13, Cyp2a3, Htr2a, Kcnb2, Gabrb3, Bmal1, Drd1, Ntrk2, Fadd, Calm1, Oprl1, Htr1b, Bax, Srd5a1, Prl, Bcl2, Bche, Bptf, Ngf, Gdnf, Insrr, Akr1c3, Gria1, Gphn,
Gabbr2, Tph2, Cyp2d3, Prmt6, Homer2, Prl3b1, Ache, Slc29a1, Cyp2d2, Fyn, Akr1c3l1, Rps6kb2, Cyp2c55, Camk4, Cdk20, Gabrg2, Akr1c19, Prl2a1, Cacna2d4, Fmn1, Tenm3, Chrna9, Chrm5, Rgs6, Egr1,
Gabra2, Oprd1, Abcb1a, Gria3, Adh4, Lep, Tph1, Ces1d, Il1rn, Smarca4, Cacna2d1, Rabep2, Arc, Trpc4, Abat, Gstt1, LOC103691092, Gemin4, Adra2a, Klhl5, Nsf, Chrnb4, Ankk1, Srcin1, Grin2a,
Oxtr

Identifier: DOID:9973
Synonyms: substance addiction
Parent terms: is a substance-related disorder
Child terms with annotated genes: alcohol dependence (167); nicotine dependence (85); drug dependence (161)
